# Marcksl1-ps4

Organism: Mus musculus
Source: miEAA, NPInter precursor

microRNAs (5):
mmu-mir-148b, mmu-mir-152, mmu-mir-34a, mmu-mir-122, mmu-mir-148a
